negative regulation of calcium ion transmembrane transport
Sus scrofa, Gene Ontology annotations

Any process that stops, prevents or reduces the frequency, rate or extent of calcium ion transmembrane transport.

Identifier: GO:1903170
Synonyms: down regulation of calcium ion membrane transport; down regulation of calcium ion transmembrane transport; down regulation of transmembrane calcium transport; down-regulation of calcium ion membrane transport; down-regulation of calcium ion transmembrane transport; down-regulation of transmembrane calcium transport
Parent terms: is a negative regulation of calcium ion transport; is a regulation of calcium ion transmembrane transport; is a negative regulation of cation transmembrane transport
Regulates: negatively regulates calcium ion transmembrane transport
Child terms with annotated genes: negative regulation of calcium ion transport into cytosol (1); negative regulation of release of sequestered calcium ion into cytosol (1); negative regulation of calcium import into the mitochondrion (2); negative regulation of calcium ion transmembrane transporter activity (1)
Aspect: biological process
Evidence codes: IEA electronic annotation

Genes annotated directly (1):
- CBARP (CACN subunit beta associated regulatory protein): involved in, IEA

Further genes annotated to more specific terms (5):
- EPO (erythropoietin)
- FKBP1B (FKBP prolyl isomerase 1B)
- MCUB (mitochondrial calcium uniporter dominant negative subunit beta)
- PLN (phospholamban)
- UCP2 (uncoupling protein 2)
